nevi
Homo sapiens, Harmonizome dataset GeneRIF Biological Term Annotations

Set type: biological term
Association: gene-biological term associations from literature-supported statements describing functions of genes
Measurement: association by literature curation

Genes (75):
AKT1, ALCAM, AMACR, ANPEP, ASIP, ATG5, BCL2, BCL2L1, BRAF, CD163, CD274, CD34, CDC7, CDH1, CDK6, CDKN1A, CDKN2A, CEACAM5, CSPG4, DPP4, DSG2, EGF, EZH2, EZR, FGFR3,
GHRHR, GJA1, GLB1, GNA11, GNAQ, GSTT1, HOXC13, HRAS, HSP90AA1, HSPA5, IGFBP2, IGFBP7, ING2, KIT, LDHA, MAP1LC3C, MC1R, MCL1, MCM2, MERTK, MIR125B1, MIR205, MIRLET7C, MITF, MKI67,
MLANA, MLH1, MSH2, MTAP, NES, NEWENTRY, NODAL, NRAS, PIK3CA, PRAME, PTEN, PTGS2, RAF1, RASSF10, SLC2A1, SNCA, SOX2, SQSTM1, STAT1, TP53, TRH, TRPM1, WT1, XAF1, XRCC1
